Phenotype: abnormal hair follicle inner root sheath morphology
Species: Mus musculus
Database: Mouse Genome Informatics, Mammalian Phenotype annotations of single-gene genotypes
Description: any structural anomaly of the multilayered tube composed of terminally differentiated hair follicle keratinocytes that is surrounded by the outer root sheath; the layers of the inner root sheath include the companion layer, Henle's layer, Huxley's layer and the inner root sheath cuticle
Identifier: MP:0010685
Parent terms: is a abnormal hair follicle morphology
Child terms with annotated genes: disorganized inner root sheath cells (1); absent hair follicle inner root sheath (2); thin hair follicle inner root sheath (1)

Genes whose perturbation gives this phenotype (13):
- Dsg4 (desmoglein 4): Dsg4<arm>/Dsg4<arm>
- Egfr (epidermal growth factor receptor): Egfr<tm1Mag>/Egfr<tm1Mag> PMID:7618084
- Foxn1 (forkhead box N1): Foxn1<nu>/Foxn1<nu> PMID:2288204
- Hr (Hr, lysine demethylase and nuclear receptor corepressor): Hr<rh-bmh>/Hr<rh-bmh> PMID:15010296; Hr<Hp>/Hr<Hp> PMID:19513791
- Krt25 (keratin 25): Krt25<Re>/Krt25<Re>
- Krt71 (keratin 71): Krt71<rco3>/Krt71<rco3> PMID:14632181; Krt71<Mhdarco12>/Krt71<Mhdarco12> PMID:17143583; Krt71<Mhdarco12>/Krt71<+> PMID:17143583; 3 more
- Ksr1 (kinase suppressor of ras 1): Ksr1<tm1Kole>/Ksr1<tm1Kole> PMID:12874031
- Liph (lipase H): Liph<tm1Aoki>/Liph<tm1Aoki> PMID:21857648
- Pkp3 (plakophilin 3): Pkp3<tm1.1Fvr>/Pkp3<tm1.1Fvr> PMID:18079750
- Rhbdf2 (rhomboid 5 homolog 2): Rhbdf2<cub>/Rhbdf2<cub> PMID:12573256
- Scd1 (stearoyl-Coenzyme A desaturase 1): Scd1<ab>/Scd1<ab>; Scd1<ab-Xyk>/Scd1<ab-Xyk> PMID:15278437; Scd1<ab-2J>/Scd1<ab-2J> PMID:10854228
- Sgk3 (serum/glucocorticoid regulated kinase 3): Sgk3<tm1Dpea>/Sgk3<tm1Dpea> PMID:15240817
- Sp6 (trans-acting transcription factor 6): Sp6<tm1.1Ibmm>/Sp6<tm1.1Ibmm> PMID:18297738

Further genes annotated to more specific terms (2):
- Cux1 (cut-like homeobox 1)
- Shh (sonic hedgehog signaling molecule)
